Organism: Mus musculus
Source: MSigDB 2026.2.Mm, Mammalian Phenotype Ontology

Members (47):
Abl1, Actn2, Adam17, Arid2, Bmp10, Calcrl, Casz1, Cdkn1b, Chd4, Chd7, Cxadr, Fam120b, Fendrr, Fgf16, Fgf9, Foxm1, Gas2l3, Gata4, Gbe1, Gng5, Gys1, Hdac2, Hopx, Hspb7, Htr2b,
Igf2, Jarid2, Kras, Mapk11, Mycn, Myh10, Naca, Ncoa6, Nfat5, Rbp4, Rbpj, Shroom3, Slc39a8, Smarcd3, Sos1, Sptbn1, Srsf5, Tbx20, Terc, Tgfbr3, Txnrd2, Ywhae

Set: MP_ABNORMAL_FETAL_CARDIOMYOCYTE_PROLIFERATION
anomaly in the ability of the differentiating cardiac muscle cell population to undergo expansion by cell division
Exact source: MP:0003567
